Set: REACTOME_ASSEMBLY_AND_RELEASE_OF_DENGUE_VIRUS_VIRIONS
Species: Homo sapiens
Database: MSigDB 2026.2.Hs, Reactome pathways
Description: Assembly and Release of Dengue Virus Virions
Exact source: R-HSA-9918476

Members (8):
LYN, KDELR1, YBX1, FURIN, NUCLEOLIN, GBF1, TSG101, CLINT1
